Organism: Homo sapiens
Source: Enrichr library Virus-Host PPI P-HIPSTer 2020
Set type: human proteins that interact, or are predicted to interact, with a virus or viral protein
Resource: http://phipster.org/

Genes (18):
KATNAL2 TERF2 TERF1 APP ATM SPG7 TAP2 VCP RAD23B SIRT1 GRB2 STAT1 STAT3 TK1 PSMC1 SRC BRCA1 FN1

Set: Human rhinovirus A51 2C
